Organism: Homo sapiens
Source: Probes & Drugs

Targets (5):
- HTR2C (5-hydroxytryptamine receptor 2C): biochemical pActivity 6.6
- ADRA2B (adrenoceptor alpha 2B): biochemical pActivity 4.81
- ADRA2C (adrenoceptor alpha 2C): biochemical pActivity 4.81
- ADRA2A (adrenoceptor alpha 2A): biochemical pActivity 4.81
- HTR2A (5-hydroxytryptamine receptor 2A): biochemical pActivity 6.62

Compound: PD183081
